Phenotype: resistance to chemicals: decreased (L-1,4-dithiothreitol)
Species: Saccharomyces cerevisiae S288C
Database: Saccharomyces Genome Database phenotype annotations
Parent terms: is a resistance to chemicals: decreased

Genes whose perturbation gives this phenotype (252):
- YDJ1: null, homozygous diploid, systematic mutation set PMID:16251355
- CHC1: null, homozygous diploid, systematic mutation set PMID:16251355
- RPS6A: null, homozygous diploid, systematic mutation set PMID:16251355
- RRI1: null, classical genetics, survival decreased relative to wt PMID:32077151
- BUD25: null, homozygous diploid, systematic mutation set PMID:16251355
- VPS64: null, homozygous diploid, systematic mutation set PMID:19129474
- BUD32: null, homozygous diploid, systematic mutation set PMID:16251355
- NAM2: null, homozygous diploid, systematic mutation set PMID:16251355
- ERV1: repressible, classical genetics PMID:15989955
- CNB1: null, homozygous diploid, systematic mutation set PMID:16251355; null, homozygous diploid PMID:16380504; null, homozygous diploid, systematic mutation set PMID:19129474
- VPS41: null, homozygous diploid, systematic mutation set PMID:19129474
- ALG3 (dolichyl-P-Man:Man(5)GlcNAc(2)-PP-dolichol alpha-1,3-mannosyltransferase): null, homozygous diploid PMID:16380504
- BCK1: null, homozygous diploid PMID:16380504; null, homozygous diploid, systematic mutation set PMID:19129474
- RPL27A: null, homozygous diploid, systematic mutation set PMID:16251355
- VPS54: null, homozygous diploid, systematic mutation set PMID:16251355; null, homozygous diploid, systematic mutation set PMID:19129474
- ERV29: null, homozygous diploid, systematic mutation set PMID:19129474
- PRP18: null, homozygous diploid, systematic mutation set PMID:16251355
- BUD7: null, homozygous diploid, systematic mutation set PMID:16251355
- PFK2: null, homozygous diploid, systematic mutation set PMID:16251355
- TUP1: null, homozygous diploid, systematic mutation set PMID:16251355
- SND3: null, homozygous diploid, systematic mutation set PMID:16251355
- VPS45: null, homozygous diploid, systematic mutation set PMID:16251355; null, homozygous diploid, systematic mutation set PMID:19129474
- SSK1: null, homozygous diploid PMID:16380504
- FYV6: null, homozygous diploid, systematic mutation set PMID:16251355
- ROT2: null, homozygous diploid, systematic mutation set PMID:19129474
- FYV8: null, homozygous diploid PMID:16380504
- ELP2: null, homozygous diploid, systematic mutation set PMID:19129474
- VPS16: null, homozygous diploid, systematic mutation set PMID:16251355
- ERG2 (C-8 sterol isomerase ERG2): null, homozygous diploid, systematic mutation set PMID:16251355; null, homozygous diploid, systematic mutation set PMID:19129474
- FAB1: null, homozygous diploid, systematic mutation set PMID:16251355
- RPL13B: null, homozygous diploid, systematic mutation set PMID:16251355
- CSG2: null, homozygous diploid, systematic mutation set PMID:16251355; null, homozygous diploid, systematic mutation set PMID:19129474
- VMA13: null, homozygous diploid, systematic mutation set PMID:16251355; null, homozygous diploid, systematic mutation set PMID:19129474
- RBK1: null, homozygous diploid, systematic mutation set PMID:16251355
- SLT2: null, homozygous diploid PMID:16380504; null, homozygous diploid, systematic mutation set PMID:19129474
- TAT2 (aromatic amino acid transmembrane transporter TAT2): null, homozygous diploid PMID:16380504
- BUR2: null, homozygous diploid, systematic mutation set PMID:19129474
- PBS2: null, homozygous diploid PMID:16380504
- IES2: null, homozygous diploid, systematic mutation set PMID:19129474
- MAP1: null, homozygous diploid, systematic mutation set PMID:16251355
- OLA1: null, homozygous diploid, systematic mutation set PMID:19129474
- RGD1: null, homozygous diploid PMID:16380504
- DID2: null, homozygous diploid PMID:16380504
- TOM70: null, homozygous diploid, systematic mutation set PMID:16251355
- OCA6: null, homozygous diploid, systematic mutation set PMID:19129474
- PKR1: null, homozygous diploid, systematic mutation set PMID:16251355
- VPS5: null, homozygous diploid, systematic mutation set PMID:16251355
- RPS27B: null, homozygous diploid, systematic mutation set PMID:16251355
- YMR007W: null, homozygous diploid PMID:16380504
- ARV1: null, homozygous diploid, systematic mutation set PMID:16251355
- GAL11: null, homozygous diploid, systematic mutation set PMID:16251355
- VMA7 (H(+)-transporting V1 sector ATPase subunit F): null, homozygous diploid, systematic mutation set PMID:16251355
- SAC6: null, homozygous diploid, systematic mutation set PMID:16251355
- HTL1: null, homozygous diploid, systematic mutation set PMID:16251355
- RPL39: null, homozygous diploid, systematic mutation set PMID:16251355
- RNR4 (ribonucleotide-diphosphate reductase subunit RNR4): null, homozygous diploid, systematic mutation set PMID:16251355
- VMA21: null, homozygous diploid, systematic mutation set PMID:16251355; null, homozygous diploid, systematic mutation set PMID:19129474
- RPL31A: null, homozygous diploid, systematic mutation set PMID:16251355
- FEN2: null, homozygous diploid, systematic mutation set PMID:16251355
- RAI1: null, homozygous diploid, systematic mutation set PMID:16251355
- VPS8 (CORVET complex membrane-binding subunit VPS8): null, homozygous diploid, systematic mutation set PMID:19129474
- UBP14: null, homozygous diploid, systematic mutation set PMID:19129474
- LHS1: null, homozygous diploid, systematic mutation set PMID:19129474
- VPS27: null, homozygous diploid, systematic mutation set PMID:16251355; null, homozygous diploid, systematic mutation set PMID:19129474
- VMA2: null, homozygous diploid, systematic mutation set PMID:16251355
- ARD1: null, homozygous diploid PMID:16380504
- OPI8 (Dubious open reading frame; unlikely to encode a functional protein, based on available experimental and comparative sequence data; partially overlaps verified gene DID2/YKR035W-A): null, homozygous diploid PMID:16380504
- NUP84: null, homozygous diploid, systematic mutation set PMID:16251355; null, homozygous diploid, systematic mutation set PMID:19129474
- YBL083C: null, homozygous diploid PMID:16380504
- ALG9: null, homozygous diploid PMID:16380504
- RPL1B (60S ribosomal protein uL1 RPL1B): null, homozygous diploid, systematic mutation set PMID:16251355
- RPE1: null, homozygous diploid, systematic mutation set PMID:16251355; null, classical genetics, aerobic conditions, DTT sensitivity is partially rescued under anaerobic conditions PMID:19129474; null, homozygous diploid, systematic mutation set PMID:19129474
- PHR1: null, homozygous diploid, systematic mutation set PMID:16251355
- VMA3: null, homozygous diploid, systematic mutation set PMID:16251355
- HIT1: null, homozygous diploid, systematic mutation set PMID:16251355
- RAD6: null, homozygous diploid, systematic mutation set PMID:16251355
- SSH1: null, homozygous diploid, systematic mutation set PMID:16251355
- OST3: null, homozygous diploid, systematic mutation set PMID:16251355; null, homozygous diploid PMID:16380504; null, homozygous diploid, systematic mutation set PMID:19129474
- PER1: null, homozygous diploid, systematic mutation set PMID:16251355
- SIN4: null, homozygous diploid, systematic mutation set PMID:16251355; null, homozygous diploid, systematic mutation set PMID:19129474
- KIN3: null, homozygous diploid, systematic mutation set PMID:19129474
- ADH1 (alcohol dehydrogenase ADH1): null, homozygous diploid, systematic mutation set PMID:16251355
- HHO1: null, homozygous diploid, systematic mutation set PMID:16251355
- MRPL23: null, homozygous diploid, systematic mutation set PMID:16251355
- MSR1: null, homozygous diploid, systematic mutation set PMID:16251355
- RIB1: null, homozygous diploid, systematic mutation set PMID:16251355
- PIP2: null, homozygous diploid PMID:16380504
- STE20: null, homozygous diploid, systematic mutation set PMID:19129474
- PEP3: null, homozygous diploid, systematic mutation set PMID:16251355; null, homozygous diploid, systematic mutation set PMID:19129474
- VMA6: null, homozygous diploid, systematic mutation set, moderate growth defect PMID:16729036
- GEP4: null, homozygous diploid, systematic mutation set PMID:19129474
- LYS9: null, homozygous diploid, systematic mutation set PMID:19129474
- CLC1: null, homozygous diploid, systematic mutation set PMID:16251355
- IES6 (Ies6p): null, homozygous diploid, systematic mutation set PMID:16251355; null, homozygous diploid, systematic mutation set PMID:19129474
- AIM26: null, homozygous diploid, systematic mutation set PMID:19129474
- HAC1: null, homozygous diploid, systematic mutation set PMID:16251355; null, homozygous diploid PMID:16380504; null, classical genetics, sensitive under both aerobic and anaerobic conditions PMID:19129474; 1 more
- GTR1: null, homozygous diploid, systematic mutation set PMID:19129474
- DOA1: null, homozygous diploid, systematic mutation set PMID:16251355
- NUT1: null, homozygous diploid, systematic mutation set PMID:16251355
- SSK22: null, homozygous diploid PMID:16380504
- HYR1: null, classical genetics PMID:16251355; null, homozygous diploid, systematic mutation set PMID:16251355; null, homozygous diploid, systematic mutation set PMID:19129474
- SEC28: null, homozygous diploid PMID:16380504
- SSN8: null, homozygous diploid, systematic mutation set PMID:16251355
- GRR1: null, homozygous diploid, systematic mutation set PMID:16251355
- RAD50 (MRX complex DNA-binding subunit): null, homozygous diploid, systematic mutation set PMID:16251355
- GND1: null, homozygous diploid, systematic mutation set PMID:16251355; null, homozygous diploid, systematic mutation set PMID:19129474
- VPS17: null, homozygous diploid, systematic mutation set PMID:16251355
- ERG6: null, homozygous diploid, systematic mutation set PMID:16251355; null, homozygous diploid, systematic mutation set PMID:19129474
- PEP7 (phosphatidylinositol-3-phosphate binding protein): null, homozygous diploid, systematic mutation set PMID:16251355
- CBP2: null, homozygous diploid, systematic mutation set PMID:16251355
- PRS3: null, homozygous diploid, systematic mutation set PMID:16251355
- ARO2: null, homozygous diploid, systematic mutation set PMID:16251355; null, homozygous diploid, systematic mutation set PMID:19129474
- NPT1: null, homozygous diploid, systematic mutation set PMID:16251355
- CCS1: null, homozygous diploid, systematic mutation set PMID:19129474
- VPS34: null, homozygous diploid, systematic mutation set PMID:16251355; null, homozygous diploid, systematic mutation set PMID:19129474
- MRM2: null, homozygous diploid, systematic mutation set PMID:16251355
- DOA4: null, homozygous diploid, systematic mutation set PMID:16251355
- TPD3: null, homozygous diploid, systematic mutation set PMID:16251355
- COX14: null, homozygous diploid, systematic mutation set PMID:16251355
- PRO1: null, homozygous diploid, systematic mutation set PMID:16251355
- OCH1: null, homozygous diploid, systematic mutation set PMID:16251355
- NUP133: null, homozygous diploid, systematic mutation set PMID:16251355
- VPS1: null, homozygous diploid, systematic mutation set PMID:16251355; null, homozygous diploid, systematic mutation set PMID:19129474
- BEM1: null, homozygous diploid, systematic mutation set PMID:16251355
- NPR2: null, homozygous diploid, systematic mutation set PMID:16251355
- CYC8: null, homozygous diploid, systematic mutation set PMID:16251355
- PHO2: null, homozygous diploid, systematic mutation set PMID:16251355
- MID2: null, homozygous diploid PMID:16380504
- RPB9: null, homozygous diploid, systematic mutation set PMID:16251355
- KRE6: null, homozygous diploid, systematic mutation set PMID:19129474
- GLO3 (ADP-ribosylation factor GTPase-activating protein): null, homozygous diploid, systematic mutation set PMID:16251355
- SFP1: null, homozygous diploid, systematic mutation set PMID:16251355
- RPS12: null, homozygous diploid, systematic mutation set PMID:16251355
- RRN10: null, homozygous diploid, systematic mutation set PMID:16251355
- ROX3: null, homozygous diploid, systematic mutation set PMID:16251355; null, homozygous diploid, systematic mutation set PMID:19129474
- TSA1: null, classical genetics PMID:16251355; null, homozygous diploid, systematic mutation set PMID:16251355
- AFR1: null, homozygous diploid, systematic mutation set PMID:16251355
- KCS1: null, homozygous diploid, systematic mutation set PMID:19129474
- SPT3: null, homozygous diploid, systematic mutation set PMID:16251355
- SET3 (histone-binding protein SET3): null, homozygous diploid, systematic mutation set PMID:16251355; null, homozygous diploid, systematic mutation set PMID:19129474
- IMG1: null, homozygous diploid, systematic mutation set PMID:16251355
- BUD19: null, homozygous diploid, systematic mutation set PMID:16251355
- SAC1 (phosphatidylinositol-3-phosphatase SAC1): null, homozygous diploid, systematic mutation set PMID:16251355; null, homozygous diploid, systematic mutation set PMID:19129474
- PAF1: null, homozygous diploid, systematic mutation set PMID:16251355; null, homozygous diploid, systematic mutation set PMID:19129474
- PEP12: null, homozygous diploid, systematic mutation set PMID:16251355; null, homozygous diploid, systematic mutation set PMID:19129474
- URE2: null, homozygous diploid, systematic mutation set PMID:16251355
- YPT7 (Rab family GTPase YPT7): null, homozygous diploid, systematic mutation set PMID:19129474
- BUB3: null, homozygous diploid, systematic mutation set PMID:16251355
- RMD1: null, homozygous diploid PMID:16380504
- DOC1: null, homozygous diploid, systematic mutation set PMID:16251355
- STF1: null, homozygous diploid, systematic mutation set PMID:19129474
- VMA22 (Vma22p): null, homozygous diploid, systematic mutation set PMID:16251355
- YGR160W: null, homozygous diploid, systematic mutation set, moderate growth defect PMID:16729036
- TCB3: null, homozygous diploid, systematic mutation set PMID:19129474
- PEP8: null, homozygous diploid, systematic mutation set PMID:16251355
- KSP1: null, homozygous diploid, systematic mutation set PMID:16251355
- PMR1: null, classical genetics PMID:9571246; null, homozygous diploid PMID:16380504; null, homozygous diploid, systematic mutation set PMID:19129474
- UBI4: null, homozygous diploid, systematic mutation set PMID:16251355
- SIW14: null, homozygous diploid, systematic mutation set PMID:16251355; null, homozygous diploid, systematic mutation set PMID:19129474
- ALG8: null, homozygous diploid PMID:16380504
- SPF1: null, homozygous diploid, systematic mutation set PMID:16251355; null, homozygous diploid PMID:16380504; null, homozygous diploid, systematic mutation set PMID:19129474
- VPS9: null, homozygous diploid, systematic mutation set PMID:19129474
- TDA5: null, homozygous diploid, systematic mutation set PMID:19129474
- NUP188: null, homozygous diploid, systematic mutation set PMID:19129474
- RPP1B: null, homozygous diploid, systematic mutation set PMID:16251355
- VMA10: null, homozygous diploid, systematic mutation set PMID:16251355
- SKN7: null, classical genetics PMID:16251355; null, homozygous diploid, systematic mutation set PMID:16251355
- HPR1: null, homozygous diploid, systematic mutation set PMID:16251355
- GON7: null, homozygous diploid, systematic mutation set PMID:16251355
- FUN12: null, homozygous diploid, systematic mutation set PMID:16251355
- SNT1: null, homozygous diploid, systematic mutation set PMID:16251355
- NOT5 (CCR4-NOT core subunit NOT5): null, homozygous diploid, systematic mutation set PMID:16251355
- YVH1 (tyrosine protein phosphatase YVH1): null, homozygous diploid, systematic mutation set PMID:16251355; null, homozygous diploid, systematic mutation set, moderate growth defect PMID:16729036
- APQ13: null, homozygous diploid, systematic mutation set PMID:16251355
- LDB7: null, homozygous diploid, systematic mutation set PMID:16251355
- OPI9: null, homozygous diploid, systematic mutation set PMID:19129474
- MON2: null, homozygous diploid, systematic mutation set PMID:16251355; null, homozygous diploid, systematic mutation set PMID:19129474
- CNM67 (Cnm67p): null, homozygous diploid, systematic mutation set PMID:19129474
- YAP1: null, classical genetics PMID:16251355; null, homozygous diploid, systematic mutation set PMID:19129474
- GCR2: null, homozygous diploid, systematic mutation set PMID:16251355
- RPS29A: null, homozygous diploid, systematic mutation set, moderate growth defect PMID:16729036
- ARP8: null, homozygous diploid, systematic mutation set PMID:16251355
- VAC14: null, homozygous diploid, systematic mutation set, moderate growth defect PMID:16729036
- AAT2: null, homozygous diploid, systematic mutation set PMID:16251355; null, homozygous diploid, systematic mutation set PMID:19129474
- VPS20: null, homozygous diploid, systematic mutation set PMID:16251355; null, homozygous diploid, systematic mutation set PMID:19129474
- VMA8: null, homozygous diploid, systematic mutation set PMID:16251355
- SPO19: null, homozygous diploid, systematic mutation set PMID:16251355
- RPL24B: null, homozygous diploid, systematic mutation set PMID:19129474
- AKR1: null, homozygous diploid, systematic mutation set PMID:16251355
- REG1: null, homozygous diploid, systematic mutation set PMID:16251355; null, homozygous diploid, systematic mutation set PMID:19129474
- IRE1: null, homozygous diploid, systematic mutation set PMID:16251355; null, homozygous diploid PMID:16380504; null, homozygous diploid, systematic mutation set PMID:19129474
- IMP21: null, homozygous diploid, systematic mutation set PMID:16251355
- DBP7: null, homozygous diploid, systematic mutation set PMID:16251355
- YAP3 (Yap3p): null, homozygous diploid, systematic mutation set PMID:19129474
- RNR1: null, homozygous diploid, systematic mutation set PMID:16251355
- GYP1: null, homozygous diploid, systematic mutation set PMID:16251355; null, homozygous diploid, systematic mutation set PMID:19129474
- ADK1: null, homozygous diploid, systematic mutation set PMID:16251355
- SPC2 (signal peptidase complex subunit SPC2): null, homozygous diploid PMID:16380504
- SOD1: null, homozygous diploid, systematic mutation set PMID:19129474
- VPH2: null, homozygous diploid, systematic mutation set PMID:16251355; null, homozygous diploid, systematic mutation set PMID:19129474
- ANP1 (Anp1p): null, homozygous diploid, systematic mutation set PMID:16251355
- SRB5: null, homozygous diploid, systematic mutation set PMID:16251355
- SWI6 (transcriptional regulator SWI6): null, homozygous diploid, systematic mutation set PMID:19129474
- SWS2: null, homozygous diploid, systematic mutation set PMID:16251355
- ADO1 (adenosine kinase): null, homozygous diploid, systematic mutation set PMID:19129474
- VAM10: null, homozygous diploid PMID:16380504
- GET3: null, homozygous diploid, systematic mutation set PMID:16251355
- RPL37A: null, homozygous diploid, systematic mutation set PMID:19129474
- IWR1: null, homozygous diploid, systematic mutation set PMID:16251355
- ATP12: null, homozygous diploid, systematic mutation set PMID:16251355
- ATP2: null, homozygous diploid, systematic mutation set PMID:16251355
- SSQ1: null, homozygous diploid, systematic mutation set PMID:16251355
- SEI1: null, homozygous diploid, systematic mutation set PMID:19129474
- SAC7: null, homozygous diploid, systematic mutation set PMID:16251355; null, homozygous diploid, systematic mutation set PMID:19129474
- CRD1: null, homozygous diploid, systematic mutation set PMID:16251355
- SLG1: null, homozygous diploid PMID:16380504
- SWA2: null, homozygous diploid, systematic mutation set PMID:16251355
- HFI1: null, homozygous diploid, systematic mutation set PMID:16251355
- BUD30: null, homozygous diploid, systematic mutation set PMID:16251355
- TRS33: null, homozygous diploid, systematic mutation set PMID:16251355
- FPS1: null, homozygous diploid PMID:16380504
- PGD1: null, homozygous diploid, systematic mutation set PMID:16251355; null, homozygous diploid, systematic mutation set PMID:19129474
- BUD23: null, homozygous diploid, systematic mutation set PMID:16251355
- VMA16: null, homozygous diploid, systematic mutation set PMID:16251355
- MNN9: null, homozygous diploid, systematic mutation set PMID:16251355
- RPL12A: null, homozygous diploid, systematic mutation set PMID:19129474
- SWE1: null, homozygous diploid PMID:16380504
- SNF1 (AMP-activated serine/threonine-protein kinase catalytic subunit SNF1): null, homozygous diploid, systematic mutation set PMID:16251355
- ISW2: null, homozygous diploid PMID:16380504
- ARX1: null, homozygous diploid, systematic mutation set PMID:16251355
- ERG24: null, homozygous diploid, systematic mutation set PMID:16251355
- XRS2: null, homozygous diploid, systematic mutation set PMID:19129474
- CRZ1: null, homozygous diploid, systematic mutation set PMID:16251355; null, homozygous diploid, systematic mutation set PMID:19129474
- FYV5: null, homozygous diploid, systematic mutation set PMID:16251355
- RPL35A: null, homozygous diploid, systematic mutation set PMID:16251355
- MOT2: null, homozygous diploid, systematic mutation set PMID:16251355
- RIM101: null, homozygous diploid PMID:16380504
- SNF7: null, homozygous diploid, systematic mutation set PMID:16251355
- BUD22: null, homozygous diploid, systematic mutation set PMID:16251355
- SLK19: null, homozygous diploid, systematic mutation set PMID:16251355
- SHP1: null, homozygous diploid, systematic mutation set PMID:16251355; null, homozygous diploid, systematic mutation set PMID:19129474
- VPS33: null, homozygous diploid, systematic mutation set PMID:16251355; null, homozygous diploid, systematic mutation set PMID:19129474
- SIL1: null, homozygous diploid PMID:16380504
- KTR7: null, homozygous diploid PMID:16380504
- HOG1: null, classical genetics PMID:16380504; null, homozygous diploid PMID:16380504; null, systematic mutation set PMID:16380504
- GET1: null, homozygous diploid, systematic mutation set PMID:16251355; null, homozygous diploid, systematic mutation set PMID:19129474
- SSE1: null, homozygous diploid, systematic mutation set PMID:16251355
- TKL1: null, classical genetics, aerobic conditions, DTT sensitivity is partially rescued under anaerobic conditions PMID:19129474; null, homozygous diploid, systematic mutation set PMID:19129474
- IRA2 (Ras GTPase activating protein IRA2): null, homozygous diploid, systematic mutation set PMID:16251355
- RLM1: null, homozygous diploid PMID:16380504; null, homozygous diploid, systematic mutation set PMID:19129474
- TPS1: null, homozygous diploid, systematic mutation set PMID:16251355
- MRPS28: null, homozygous diploid, systematic mutation set PMID:16251355
